microRNA set: Adora1
Species: Mus musculus
Database: miEAA, miRTarBase mature

microRNAs (1):
- mmu-miR-425-5p
